Organism: Homo sapiens
Source: Harmonizome dataset Klijn et al., Nat. Biotechnol., 2015 Cell Line Gene Expression Profiles
Set type: cell line
Association: gene-cell line associations by differential expression of gene across cell lines
Measurement: gene expression by RNA-seq

High expression (928):
CDHR2, SLC39A4, PLCB3, CAPN15, TRIM47, TSR3, PEAR1, CIB1, GPR153, UNC13D, NR1H3, TBL3, CTDSP1, RPS6KA4, ASL, SLC67A1, SPATA33, CDHR5, RMDN3, TNS2, WNK4, TMC7, PCBD2, SGK2, STUB1,
ALG1, DUSP7, TELO2, QNG1, STOML1, JOSD2, SMIM5, PHETA1, MDK, NT5C, MYO15B, JMJD8, EFNB2, OSBPL5, PGAP6, FHIP1B, PCDH1, NHERF2, NAA60, ATG12, INPP1, SIRT7, MVP, FERMT3, PTPRH,
FLJ45513, ALDH3B1, INF2, TMEM86B, ZDHHC5, ADPRHL1, AP3S1, KCTD2, TNFRSF12A, CES2, CLCN2, KLC4, NFATC2IP, CARNS1, SLC67A1-AS, PRICKLE4, TMEM151A, SFSWAP, NUBP2, PLEK2, KCTD5, LAD1, CLIC1, APPL2, TBC1D10B,
EEF2KMT, XRCC4, ACHE, EIF3C, ZNF664-FAM101A, ITGB4, STRIP2, NAGPA, CHCHD5, TGFBR3L, TSPAN4, MYRF, SLC2A4RG, LPCAT4, BRICD5, NGEF, ARHGAP27P1, C1QTNF12, SFR1, SETD4, SLC16A5, SMAGP, PCYT2, PKMYT1, PIGQ,
ELOB, WDR24, CPNE7, TRAF7, UNC93B1, CD68, MAPK11, CEP170B, DOK4, GNPTG, NDUFB7, CASKIN1, SEMA4G, RIN1, NOMO1, LRFN4, PLEKHM1, GPR35, SDSL, PAQR4, SEMA4B, RRAS, DNAJC22, HACL2, CIDEC,
RDH5, RCE1, ANTKMT, EIF6, RPP25, CDC37, ANXA2P2, GATAD2A, CHRM4, RASSF7, PGLS, CEP126, RNF149, SEPTIN9, SLC9D1, MIR762, GFER, BCAR1, CWC25, POLD4, MRPS6, ZNF628, MELTF-AS1, DNASE1L2, TSPAN15,
PLCD3, ANXA2, ARHGEF18, HMGA1, AOX2P, ADRM1, ETFB, ZNF335, ZNF44, TIMP2, RETSAT, HAGHL, SLC37A2, RHOC, RALB, FARS2, VAMP5, ATP6V0C, MPRIP, SFT2D1, NCOR2, NAGPA-AS1, ORAI1, LOC652276, ARFRP1,
TMED7-TICAM2, MTHFSD, TRIM41, ARRDC2, NPRL3, ABCG5, RNPEPL1, SPG7, COMMD10, ZGPAT, FIZ1, TBX6, ADAM8, PBLD, C12orf75, ANPEP, RHOT2, AFG3L1P, SDHAP2, MGAT4B, YJEFN3, GLYR1, MELTF, SLC61A1, PLEKHM1P1,
THOC6, CARS2, CASKIN2, BIVM-ERCC5, PRDM11, TNK2, BAIAP2L2, SMPD3, E2F4, KIAA1549L, ZNF688, COG4, PXMP2, CDC42EP4, NRM, AGAP11, SMAD6, ERCC5, CDK3, STK24, REP15, ZFAND2B, ITPR3, ARMC7, TRIM14,
GCHFR, KCNMB3, ANAPC11, TSLIG3C, SYS1, ARHGAP23, MRPL28, FAM234A, LY6G5B, PORCN, DND1, YIF1B, DLST, NEMP2, SLC35A4, ABCC3, MRPS35, RGS2, VASP, ACE, MBOAT7, TLCD2, LDLRAD2, CLN6, ITPK1,
CD82, ZFPL1, KCNJ14, CHMP2A, MRPL38, PDPK1, AP3S2, ZSWIM3, RECQL5, JPT1, CEACAM19, CORO2A, OASL, GLTPD2, LHB, DNAJA3, PROCR, WSB2, CAPN12, BCL7C, LGALS4, GLYCTK, SLC35C1, SMIM15, CYSTM1,
TSSC4, SAP30BP, ACTN4, TMEM131, EFNA2, OGFOD2, SDHAF2, PGP, GRIN2D, SEMA3B, ZNF414, FCGRT, GADD45GIP1, GIPR, CHMP1A, FUT8, TEDC2, PTK6, LMNTD2, NUDT22, RASGRF2, TMCO6, CAPG, HSPBP1, MST1R,
TCIRG1, IGFBP6, C19orf33, ESRRA, SPATA2, ARHGAP1, TRAPPC2L, IGDCC4, MIR1181, LRRC1, ZNF787, PSMC5, HCG25, EPB41L1, DECR2, CLCF1, EFNB1, DDA1, SERPINB6, POP5, TICAM2, UQCC4, BTBD10, LMAN2, CATSPERZ,
AMHR2, HDAC10, PML, ATG16L1, PMEPA1, ABCD4, ANKMY1, SLC37A1, COX19, CDC42BPB, FAM32A, MIR3176, TRMT61A, TPD52L2, DGKZ, LOC100288846, PKP3, TAS1R3, LOC692247, ANXA11, TM2D2, HMOX2, BAK1, ZNF703, TSEN54,
SLC35H1, MPG, LOC100129534, SPATA20, ASPSCR1, ZNF205, MAN2C1, COG1, PLLP, NUP85, PAM16, RTEL1-TNFRSF6B, CD151, LRIG3, EPHA2, PIGT, TAF10, ARHGAP42, ASPHD1, ARHGEF26, ANKRD9, DNAJC5, GALK1, WIZ, RHBDL1,
PPP1R11, PPP1R36, S100A10, MCRS1, STN1, VPS9D1, POLR2J3, TMEM248, TNFRSF6B, TSSK6, PHLDA2, MAST3, SLC9A8, UBAC2, TEPSIN, SELENOT, BET1L, SRA1, CYP3A5, KMT5A, IL4R, PCSK6, RHBDF1, PLEC, NUBP1,
CLTB, RAB35, PAK4, COTL1, PLXNB2, MIR1229, CUL4A, SETD3, CRIP1, PLA2G4C, VPS52, RRP8, SEC16B, CEMP1, DCST2, ANXA4, HNF1A, ARF6, EHBP1L1, PITPNM1, MAP3K11, UACA, RAD23A, NOL3, NAXD,
LMNA, BDNF-AS, NDUFB10, ZNF865, ALYREF, NBL1, PPP4C, LOC100131691, PKM, SLC35D2, LY6G5C, PPP1R14B, THSD1, ARPIN-AP3S2, ZFP36, TMX2, SCAF1, SHROOM1, ADIRF, CCDC78, CYBA, HPS6, MVB12A, SMIM29, RARRES1,
NAPRT, EPS8L2, ATP9B, PSMG4, TMBIM1, ERLIN2, UPK3BL1, ACADS, ZNF26, TEX30, CALML4, GALNT4, C12orf43, TRIR, ADAMTSL5, DDAH2, INPP5A, RAB8A, LCAT, UBE2I, BAIAP3, PPDPF, TNIK, AGPAT2, SDC1,
DDX39A, IL15RA, ADIRF-AS1, TMEM219, SMYD5, MUC3A, TOMM40, WFIKKN1, TRPM4, LGR4, QTGAL, BIVM, TMED1, SBDS, ALG5, LIME1, NLRP9, ESAM, TMED7, ARHGDIA, AMDHD2, DDX42, AKAP1, TRIM65, PLEKHG5,
H3-3B, MIR1914, PTPN18, AP1S3, TRMT1, S100A16, VPS37B, ARPC1A, TMEM143, SBDSP1, FSTL3, TMEM250, BCL2L15, BDNF, ADCK5, POLR2J2, ATP5PD, POC1B-GALNT4, TRIM26, MRPS11, MRPL46, TOR4A, CCDC9B, MRGBP, AKIP1,
TMT1B, CFAP73, NR1H2, KXD1, ATP5PO, PRADC1, PTGES, GRK5, ALG3, NPIPB11, RNH1, RPP21, PYROXD2, TEN1-CDK3, MICOS10-NBL1, MYG1, ITPRID2, FBXL12, ATP13A1, INAVA, HGS, PPM1N, LRR1, GATD1, WDR90,
PA2G4, ADGRE5, NAB1, WDR55, TOLLIP, SLC7A7, ST3GAL1, TSC22D2, ADAM9, KLF2, NAP1L4, PPP4R1L, NGRN, LOC100506014, VDAC1, AP2A1, NIPA2, MIR22, HDGFL3, POLM, EIF5A2, VARS1, FRMD8, LOC100132215, MIDN,
YTHDF1, DTYMK, FLJ32255, DOCK6, KCNK7, DNAJB1, ZDHHC11, TEX261, LINC00482, SDHAP1, CDK10, MRPL58, TSPAN3, TOR2A, MUC3B, ARPC2, MRPL17, GPT, PRDX5, PLEKHB2, RASA3, DUS1L, TM4SF1, CLPTM1, LASP1NB,
SPATS2L, TMEM109, MXRA8, LGALS3BP, CD59, BBLN, CIAO3, NACC1, SLC12A9, SH3BGRL3, AKR7A3, FUT2, CEACAM1, C19orf44, NUDT4, CALM3, DRD4, PXN, TPMT, MIA2, MIR939, TEDC1, SEZ6L2, TBC1D2, VMP1,
SLC39A5, RNF13, PXDC1, PXN-AS1, CPPED1, HDHD3, HACD1, ZNF579, AKR7L, CCDC137, BORCS8, ASAP2, GGA3, EHD1, MIR636, DYNLT2B, ZSWIM1, SHANK3, OSBP2, NOC4L, TBXAS1, MICALL2, DNAJC14, RAVER1, RAB10,
SLC38A12, LOC100128979, DISP2, EPN1, NECTIN1, NR1D1, MIR106B, GPS1, SLC38A5, FEZ2, VCF1, ROM1, ARAP3, H3-5, CCDC17, F2RL1, ENGASE, FAM86HP, SNORA31, ENDOV, KEAP1, IRS1, ITGA3, SLC41A2, TYRO3,
PYCR3, AGBL2, SIVA1, PECR, GMEB2, ACMSD, BRI3, TRNP1, ARHGEF19, AGPAT1, CIMAP2, GALNS, GGN, PER2, IQCE, ZNF408, ANKRD24, WDR74, GTF2IRD1P1, RGS19, BCS1L, SLC35B1, MTG2, PSMG3, NDUFS8,
PPCDC, PPFIBP2, MBOAT1, RHOG, BICDL3P, TCEA2, MIRLET7D, TNFRSF25, PAGR1, LOC100133286, ZNF668, MLX, NPB, LAMP1, SIRT5, MIR4315-2, STEAP1, AP2M1, CD2BP2, LPIN3, HSPG2, SRRM2-AS1, ACOT8, UBE2E3, RAB37,
TIMM10, EMC7, NPIPA5, MESD, CASS4, LOC283335, PSMB3, PRICKLE1, WASHC1, ACP2, SERTAD2, COL17A1, MRPS34, ARL16, TCFL5, MUC12, RAB11B, MCFD2, IRX5, GTF2F2, MSLN, ASIC3, TMEM9B, PLEKHA6, SMPD1,
COQ4, AUP1, ARL6IP4, TRIM39-RPP21, RPTOR, DNTTIP1, CARD6, ZNF205-AS1, IL10RB, LOC646999, IER2, PTPMT1, ZNF75A, GLG1, GSTO2, ACY1, RAB22A, HAUS2, COLGALT1, USP36, TMEM106B, MAP4K4, MEAK7, FIBP, BLOC1S1-RDH5,
ABHD14B, ZNF438, CANT1, CSNK2B, ANO6, UPF3A, HSPE1, SF3B4, DDX19B, VTN, CAPN11, LOC100128105, SRRM3, PBX4, ZNF213, WASH3P, SHARPIN, CYB5B, RPS26, RING1, RNPS1, SAPCD1, ABCB8, SULF2, MYO18A,
ABCC6, XPO6, IQCN, MRPS12, ABHD14A-ACY1, TMEM208, CAPRIN2, TRAPPC12, OGFR, ARHGAP27, FBXL6, ZNF212, P2RY11, SNORD14A, RTN2, RTKN, MAP1S, DPP9-AS1, KRT19, CTU1, IFI35, TMED6, IPO5, EMC8, AKAP13,
MTMR11, CTSA, NXT1, KPNA4, MIR93, MMEL1, TMEM120A, NDUFA7, XAB2, CHTF18, FOSL1, RPUSD1, TNFSF13B, PRKAB1, ZFP41, ZMYND8, LGALS3, PNMA1, FBXW4, CRY2, PRPF6, MRPS18A, EMP3, ATG4B, ZFYVE28,
SH3TC1, CBR1, PDLIM7, PPIL1, LOC150776, PCID2, PAPSS2, SSBP4, FGFR1OP2, ZFPM1, SERPINE2, SLC2A13, GPAT3, PRSS12, HSPA1A, TVP23A, DIS3L2, AATF, TNRC18, PSMB8, QTRT1, DCUN1D2, TM9SF2, POLR1G, DPYD,
FUT8-AS1, RNF224, MRPL43, MLKL, LBX2-AS1, VRK3, GET3, HKDC1, LINC00310, KCNK6, KNDC1, RASSF1, MIR23AHG, BMAL2, RBFOX3, MAPKAPK5, EIF3K, GPD1, TMEM185B, PDZK1, FZD1, THRA, B4GALT7, TCHP, ASF1B,
GLI4, MIR4754, CHD5, CXCR5, ATP5F1D, FASTK, COL9A3, PEX16, EIF2B2, PACSIN3, BFAR, TUBA1C, LOC100128130, MIR22HG, PDGFA, DTX2, LINC01588, HCFC1R1, MRPL12, AGER, SLC66A3, FGFRL1, SLC16A4, DDX41, ALS2CL,
PRELID1, HRAS, CRPPA

Low expression (656):
GKAP1, PHF6, ZYG11B, BTF3L4, DBT, ZBTB33, SCARNA10, MOSPD1, ZNF24, PREP, IRAK1BP1, HINT3, RAB30-DT, AGO1, TPGS2, BBS7, IL17RB, ACSL1, WDR19, FMR1, PRO0611, SERAC1, NRSN2-AS1, COXFA4L2, UBN2,
DENND11, GID4, RTKN2, ZNF286A, USP2, FOXO4, KCNJ13, LOC389765, PNRC1, ASB14, TNRC6B, NKIRAS1, RWDD2A, FAAHP1, SAMTOR, AGTPBP1, PLEKHA8, RSF1, ATG4C, RPL36A-HNRNPH2, ARK2N, BBS9, PIK3C3, ELP2, DDHD1,
CCDC77, HMBOX1, ERC1, HNRNPH2, PRCP, FBXO30, JMY, TMC3, TOP2B, APPL1, TSGA10, EPRS1, KDM4A, RIMOC1, NARS1, ZXDB, EFCAB7, SQLE, C2CD5, BSDC1, ARL6, DZANK1, HELB, STARD4-AS1, TMEM170B,
MTURN, BACH2, ZCWPW2, KIAA1328, RLIM, DTNB, TBC1D19, ATRX, TMEM187, LTB, UBE2J1, WNK1, TLCD4-RWDD3, ZSCAN2, RNF24, SLC39A6, BKGD, RSBN1, WDR48, PEX1, ADIPOR2, ZMYM4, SIKE1, FECH, APLF,
KPNA5, ALMS1, STAU2, FOXJ3, KDM5A, SMIM26, ZNF280C, CTH, MIR600, DDX6, RFX3, PFKFB4, IRGQ, EBLN3P, KLHL24, WDR31, SLC1A4, MGARP, PNPLA8, TTLL7, KBTBD3, ADCY10, GNAT2, CITED1, NRDC,
PHOSPHO2, OTUD5, VAMP7, IDH1-AS1, USP9X, TMEM25, VLDLR, WDSUB1, TSPYL2, CCNG2, ARMH4, DUSP2, TARS3, CFAP206, FBXO48, THOC2, GPT2, SMAD2, USO1, MXI1, RLF, DIXDC1, COQ8A, ZNF271P, DMXL1,
TTC19, SLC25A14, SH3BP5, MRE11, DYM, ZBTB21, FZD3, NUP58, STRBP, CFAP96, RFX5, ACAT1, DSTYK, FAM199X, MSL3, ASMTL, RC3H1, MIB1, PGM3, CNOT6L, HACE1, ZNF691, HSD17B7, NBPF3, ME2,
ARL15, MRFAP1L1, WDR7, RPL17-C18orf32, NEU1, PCAT6, FDFT1, CFAP45, HUWE1, DHX57, RAB2B, KLHDC8B, AHCYL1, SNAP29, GDPD1, CSDE1, RPS4X, MARCHF5, BLTP3A, PANK3, SORT1, DFFB, TRMT1L, BRWD3, GPBP1L1,
CPNE3, TRIM33, FIG4, CCSAP, USF3, ZNF852, PIAS2, ZXDC, SEPSECS-DT, LOC100506127, ZNF326, APOOL, AASDHPPT, STX17-AS1, RBPJ, RAB36, SMAD5-AS1, STX6, RALGPS1, ANKRD42, ASMTL-AS1, MED17, INPP4A, RIC1, TESK2,
KIAA1958, SREBF2, MIR4743, KLHL8, KCNIP4, HILPDA, UPF3B, ASNS, RSPH4A, SC5D, MIR3917, FRY, TAB3, CLIC4, HDAC8, LOC93622, USP48, AGO4, BTBD6, PIH1D2, SLC24A5, SETD5, BLTP1, ZFX, TMX3,
LZTFL1, ANKRD28, PLA2G12A, CELSR2, GARRE1, RBM41, ZNF286B, SOS1, SLC29A4, KPNA6, TOPORS, GNB1L, RNMT, TRIM9, ATP5F1A, ARF2P, PARP1, CEP97, LOC643387, ATP8B5P, NKRF, MLF2, AK9, ACTR8, ZCCHC2,
SOX12, TMEM121B, MOAP1, FBXO10, FAM184A, SCAI, LOC100506276, PBRM1, USP28, CSNK2A3, DLAT, LINC00641, KDM5C, MAP7D3, DOP1A, TBC1D20, DDX17, RYBP, ROBO1, ACVR2B, NFXL1, TXNL1, ZCCHC7, NARS2, MSH4,
TRAPPC3, TTC21B, VPS13D, KIF27, MYEF2, CRHR1, CFAP210, EMSY, STARD4, ARHGEF10, MEGF8, CMYA5, CD72, MOB1B, NSDHL, LPIN1, AMOTL1, TMEM183BP, SCAMP1, MEGF11, RBAK, ZMYM3, KIF9, ZSCAN30, LYRM2,
MED23, GAPVD1, PSMD10, AMPD1, ARCN1, LMAN1, PCGF3, RPRD1A, GRIPAP1, ZFHX2, CHD8, LOC284023, REPS1, VBP1, ZSWIM4, NEK4, MIPEPP3, AGL, GOLGB1, NKAPD1, EAF2, PPP2R5C, RB1CC1, ZC3H12B, REXO2,
CTC1, MALT1, MED14, EVL, PARD3B, TLCD4, ANKRD17, MLANA, LINC02210, PAG1, PLCB1, DOP1B, DNAJC16, RO60, YY2, SPECC1L, TCP11L2, GCLM, MORF4L2, STX7, PACC1, ASPHD2, DEPDC1, CAMTA1, PPT1,
WDTC1, TDRKH, SMARCC1, AIRIM, MDS2, DDX3X, C3orf49, PIN4, PIP4P1, HMGCR, SEPTIN6, YTHDF2, MED12, PCNP, AKT2, EPS15, TBCEL, MINAR1, RPL17, HSD17B6, KLHL11, KIF3A, RPL23AP82, PDE5A, INTS4,
PPP2R1B, TSPAN7, POLI, LDHB, BOC, PUM1, MIR600HG, PHF8, DCAF12, PIGA, AIFM1, SNIP1, TMEM123, TRIB3, CUL5, LOC100506282, ALDH18A1, ZNF37A, PDCD4, ATRN, RNF138P1, DOCK7, DDX52, ZXDA, SNX30,
YIPF6, ADORA2A, LRSAM1, ACKR2, CCDC102B, HECA, TXLNG, TECTA, MVB12B, TUT4, RBM20, POLN, TBC1D32, FOXN3, NKAP, RNF115, UBXN7, KDM3A, UBE2E1, PEX5, PGM2L1, ERCC6, CBFA2T2, TMOD2, ARL5B,
RGS16, ANGPT2, COL4A3, KLHL27, METTL4, FBXO25, BORCS5, TBC1D2B, LOC100129550, CHORDC1, CCDC186, MRPL19, GRHL1, LOC339666, ZNF664, XPO7, IQCH-AS1, ATP6V1B2, LOC100379224, HSF2, PDK3, IL17D, ALDH8A1, ATF4, LRRC58,
CFAP97, ZNF70, DEDD2, ADNP2, PLEKHO1, IER3IP1, RPL22, ZNF445, SRGAP2, PPM1K, MTOR, HIKESHI, ARMC9, ADARB1, MAP2, SCARNA22, CKS2, NRSN2, PPM1H, NAALAD2, AMOT, GMEB1, CCDC71, TUBB4A, CCSER2,
UBA3, SLIT2, TP53INP1, ABRACL, KDM5B, DNAJC28, FAM168A, AAMDC, CIMIP7, PHTF2, VCP, RNF144A, KIF9-AS1, MED12L, FBXL14, NCK2, INVS, ADORA2A-AS1, ZNF589, HSDL2-AS1, ZNF224, EIF4G3, SS18, CATSPERD, PRPSAP2,
CDC40, LOC100506870, HINFP, C18ORF21, GABARAPL1, KDM7A, LCA5, ZFYVE9, AGPAT3, SLC25A5, AMER1, CETN2, FSIP1, FMR1-AS1, CTIF, KIF2C, ZMYM6, SEC23B, BNIP3L, CEP70, RBFA, IDS, BBX, DRP2, FAXC,
SNORA75, NAA15, DOCK11, FHIP2A, APLN, PODXL2, TPST2, CYB5A, RPA2, ASPM, WEE1, PAPSS1, TMEM69, TRIM62, AFF1, RBBP7, MAK, AKNA, EMC9, LOC391322, ZZZ3, LOC100506990, CPEB3, ZBTB44, DESI2,
ZNF496, OXA1L, MTX3, TRRAP, RALBP1, ABHD17B, CSRNP2, UBE4A, ACER2, SETD2, CCP110, RHBDL3, TBR1, ZNF281, SMARCAD1, RPAP2, SARM1, NATD1, TARS1, ZNF230, THTPA, RNF146, PITPNA-AS1, CENPI, TNKS2,
SARS1, TXNDC16, MRPS26, FHIP1A, GNL3L, LOC440300, NIPSNAP2, NVL, TMEM234, LINC00630, CMC4, MIR2110, ARVCF, SAXO2, ROPN1L, ZNF81, IFT74, STAG2, C20orf96, SDCBP2-AS1, LOC338667, CCDC13, SEMA3G, SHPRH, PABPC4,
CAPN7, EIF2S3, SGTB, TP53, AGO3, PGD, INKA2, PDHB, DNAJC27, SATL1, PRDM2, ZNF74, FAM53C, KDM4B, SLC46A1, ULK4, ZNF436, SPOCK1, HBS1L, CASP8AP2, FAM87B, MSANTD4, PARD6G, PACRGL, TMEM45A,
DIPK1A, MTCP1, TSC22D3, MECP2, KIAA0319, RWDD3

Set: TCC-PAN2
cell line derived from pancreas (Cancer Cell Line Encyclopedia)
